# regulation of protein targeting to membrane

Organism: Rattus norvegicus
Source: Gene Ontology annotations
Aspect: biological process
Evidence codes: IBA biological aspect of ancestor; IEA electronic annotation; ISO sequence orthology

Any process that modulates the frequency, rate or extent of the process of directing proteins towards a membrane, usually using signals contained within the protein.

Genes annotated directly (4):
- Tcaf2 (TRPM8 channel associated factor 2): involved in, IBA
- Slc1a1 (solute carrier family 1 member 1): acts upstream of or within, ISO
- Itgb1bp1 (integrin subunit beta 1 binding protein 1): involved in, IEA
- Fam115e (family with sequence similarity 115, member E): involved in, IBA

Further genes annotated to more specific terms (39):
- Actr3 (actin related protein 3)
- Akt2 (AKT serine/threonine kinase 2)
- Ank3 (ankyrin 3)
- Arpc2 (actin related protein 2/3 complex, subunit 2)
- C2cd5 (C2 calcium-dependent domain containing 5)
- Cacnb3 (calcium voltage-gated channel auxiliary subunit beta 3)
- Ccl2 (C-C motif chemokine ligand 2)
- Cdk5 (cyclin-dependent kinase 5)
- Cdk5r1 (cyclin-dependent kinase 5 regulatory subunit 1)
- Cemip (cell migration inducing hyaluronidase 1)
- Chp1 (calcineurin-like EF-hand protein 1)
- Cib1 (calcium and integrin binding 1)
- Dmtn (dematin actin binding protein)
- Erbb2 (erb-b2 receptor tyrosine kinase 2)
- Fyn (FYN proto-oncogene, Src family tyrosine kinase)
- Gdi1 (GDP dissociation inhibitor 1)
- Grin2a (glutamate ionotropic receptor NMDA type subunit 2A)
- Hpca (hippocalcin)
- Hras (HRas proto-oncogene, GTPase)
- Inpp5k (inositol polyphosphate-5-phosphatase K)
- Itgam (integrin subunit alpha M)
- Kcnb1 (potassium voltage-gated channel subfamily B member 1)
- Kcne1 (potassium voltage-gated channel subfamily E regulatory subunit 1)
- Mief1 (mitochondrial elongation factor 1)
- Mief2 (mitochondrial elongation factor 2)
- Mtcl1 (microtubule crosslinking factor 1)
- Myo1c (myosin 1C)
- Ogt (O-linked N-acetylglucosamine (GlcNAc) transferase)
- Pak1 (p21 (RAC1) activated kinase 1)
- Pdzk1 (PDZ domain containing 1)
- Prnp (prion protein)
- Stom (stomatin)
- Tcaf1 (TRPM8 channel-associated factor 1)
- Tent2 (terminal nucleotidyltransferase 2)
- Usp17l8 (ubiquitin specific peptidase 17 like family member 8)
- Usp17la (ubiquitin specific peptidase 17-like A)
- Usp17la2 (ubiquitin specific peptidase 17-like a2)
- Usp17lh (ubiquitin specific peptidase 17 like H)
- Vamp7 (vesicle-associated membrane protein 7)

Identifier: GO:0090313
Parent terms: is a regulation of cellular localization; is a regulation of protein targeting
Regulates: regulates protein targeting to membrane
Child terms with annotated genes: positive regulation of protein targeting to membrane (31); negative regulation of protein targeting to membrane (10); regulation of protein targeting to vacuolar membrane (1)
